Organism: Homo sapiens
Source: Enrichr library Rare Diseases GeneRIF ARCHS4 Predictions
Set type: genes associated with a disease
Resource: https://www.ncbi.nlm.nih.gov/gene/about-generif

Genes (200):
ABCC1, ABL1, ACTN1, ACTN4, ADAM15, ADAM9, AFF4, AKT1, ANKRD52, AP2B1, AP3D1, APH1A, APP, ARHGAP35, ARHGEF11, ATN1, ATP2B4, ATXN7L3, BCL9L, BLTP2, BMP1, CALR, CAPN1, CAPN2, CAPNS1,
CARM1, CAVIN1, CCAR2, CCND1, CD151, CDC42BPB, CDC50A, CENPB, CEP170B, CHPF2, CIC, CKAP4, CLIC4, CLPTM1, CLTC, CNOT12, COL16A1, CRTAP, CTNNA1, CTNND1, CYFIP1, DAG1, DLST, DVL3, EHD2,
EIF4G1, ERF, EVC, EXT1, EXT2, FAM120A, FAM168B, FKBP10, FLII, FLNA, FLNB, FN1, FRMD6, FSCN1, FSTL1, GALNT10, GALNT2, GANAB, GIPC1, GNB1, GNG12, GPC1, GPR107, GRINA, GTF3C1,
HDLBP, HNRNPUL1, HNRNPUL2-BSCL2, HTRA1, HUWE1, INF2, INPPL1, INTS1, IPO7, ISY1-RAB43, ITGA3, ITGB1, ITGB5, KDM5C, KHSRP, KIRREL1, LAMA3, LAMB1, LAMB2, LAMC1, LAMP1, LASP1, LIMA1, LMNA, LMNB2,
LRP1, LRP10, LRRC59, MAP4, MAPKAP1, MAPKAPK2, MARVELD1, MICALL1, MINK1, MLEC, MMP14, MOGS, MPRIP, MRC2, MYH9, MYO1B, MYO1C, MYOF, NACC1, NCOR2, NDST1, NFE2L1, NIBAN2, NOP9, NOTCH2,
NUCB1, OSMR, P4HB, PALM2AKAP2, PARVA, PHRF1, PIEZO1, PIP5K1A, PKM, PLCB3, PLOD3, PLXNA1, PLXNB2, PRKCSH, PRRC2A, PSMD3, PTBP1, PTK7, PTPA, PTPN11, PTPN23, PTPRK, PXDN, PXN, RAB35,
RAB5C, RAD23B, RARG, RPS6KA4, RRBP1, SCAF1, SDC1, SDF4, SEC16A, SEC61A1, SELENON, SENP3, SEPTIN9, SERPINH1, SH3BP4, SH3PXD2A, SH3PXD2B, SHC1, SKI, SLC39A7, SLC4A2, SLC7A1, SLC9A1, SMG5, SNX33,
SUPT6H, SURF4, SZRD1, TAOK2, TBC1D9B, TFE3, TIMP2, TLN1, TM9SF3, TMEM63B, TPD52L2, TPM4, TRAF7, TRIO, TRIP12, TTYH3, TUBB6, U2AF2, UBE2Z, UPF1, VCP, WDR1, YKT6, ZC3H7B, ZDHHC5

Set: Metaplastic carcinoma of the breast
